abnormally localised nucleus in myotome
Xenopus laevis, Xenbase phenotype annotations

Abnormal location of the nucleus in the myotome.

Identifier: XPO:0141586
Synonyms: abnormal position of nucleus in myotome

Genes whose perturbation gives this phenotype (2):
- tcf15.L (transcription factor 15 L homeolog): morpholino injection PMID:26010523
- tcf15.S (transcription factor 15 S homeolog): morpholino injection PMID:26010523
